Organism: Homo sapiens
Source: Harmonizome dataset NURSA Protein Complexes
Set type: protein complex
Association: protein-protein complex associations by identification of protein in complex recovered using IP-MS
Measurement: protein complex by immuno-precipitation followed by mass spectrometry

Genes (33):
ECI2, CCT3, RPL11, RNPC3, DIMT1, WDR70, HSPA6, CCT6A, HSPA8, CCT5, TUBB2A, ZCRB1, ZMAT5, CCT4, TUBB4B, TUBB, PDCD7, UGDH, PHRF1, AFF2, SOX10, TOP2A, TCP1, UFD1, SF3B2,
CCT2, TUBA3E, CCT8, SF3B3, HSPA5, SNRPD3, SNRPE, SF3B1

Gene set: BL7352 (WDR70)
